Factor: ALOX5 (arachidonate 5-lipoxygenase)
Species: Homo sapiens
Database: ChIP-Atlas target genes
Method: ChIP-seq peaks within 1 kb of the transcription start site, averaged over public experiments; at most 1,000 genes are listed

Genes ranked by mean peak score (247):
PAN3, RAB11B, KCTD12, RNF6, NARF, S100A13, CHTOP, BCL7B, TUBGCP3, SH2B2, KLF7, DAZAP2, VAV1, CTSZ, RAP2A, TUBA1B, TANK, DNAJA1, APTX, TRA2B, ZNF248, PIGO, RABGGTA, MIB2, CSDE1,
POMP, ATXN2L, PLEKHM2, ACTR2, MYO1G, ERCC5, SRCAP, LOC730183, ZC3H4, OARD1, NFYA, FERMT3, USF1, UNC13D, LAPTM5, GABPA, ATP5PF, SEC16A, C9orf163, TPCN2, STAT6, SPI1, BTBD19, GMNN, IL4I1,
MTIF3, ARF3, ANKRD10, ING1, ACTB, RELB, PRMT2, TPM3, PNRC1, IMMT, DLX4, CIRBP, TRPM2, SLC2A4RG, USF3, TRIM38, HNRNPU, ARF6, LOC100287896, LIPT2, SOD2, RCC2, ACAT2, CLCF1, ACTR3,
SLC26A6, MYL12A, HMGN2, PDE4C, HPCAL1, PLGRKT, PDCL, MRPL28, SKIL, YWHAB, TREX1, ZC3H6, SP3, GRB2, PIGV, DENND5A, SMARCB1, ZSCAN31, SLX1B, SLX1A, BOLA2B, BOLA2, PPP1R35, GPR132, ZNF24,
ZNF207, OAZ1, KMT2E, ARL8A, SLC19A1, LRRC8D, TMEM50A, U2AF2, SRSF2, MFSD11, ELF2, ZHX2, KCNJ2, MBP, IL6ST, SMAD2, PAFAH2, KAT7, DYNLT4, NFYC, DEF6, ERGIC2, ADPGK, RASSF2, MEPCE,
LAMC1, ACAD9, N4BP2, GTF2I, S100A6, PNKD, NUP62, MYO1F, ATF5, PIK3CB, IKZF1, EIF4A2, TES, LOC101928841, HLA-C, FDPS, PTBP3, GRN, ODAD1, PPP3CA, CPT2, MX1, HIVEP2, HCK, TOB1,
MAP3K2, ITGB2, ALCAM, HNRNPH1, HERC1, EEF1A1, METTL23, JMJD6, ATXN7L3, ZFP91, KCNE1, ZNRF2, DENND4B, UNKL, OSBPL5, DMXL2, UNK, HEXIM2, ZBTB2, PLCB2, GMEB1, CAPN1, TFB1M, KAT6B, MAZ,
ACTN1, CLIC1, PTP4A1, PKNOX1, OSER1, HMGB1, TRAPPC10, STX12, JAK2, DNAJC3, TRMT112, PRDX5, MTMR6, RASGRP2, INTS3, EPB41, BRD2, ADNP, ZBTB43, DARS1, OXR1, EPC1, DGKZ, ABRACL, ZNF396,
SUGP2, PRKACA, PILRA, TIMCC, ARMC6, RRM2B, LACTB, ARID3A, TOR1AIP1, TMC6, RELT, NDUFAF3, DALRD3, SUMO2, STX18, MEF2A, CITED4, ECH1, PPP2CA, PPP5D1P, POLD4, MED13, MAP10, DYRK1A, CALM3,
ADSS2, PEX19, PCF11, ACAA2, PRR12, CUEDC1, SCAF1, RRAS, HSPBP1, YY1, UBE2E2, SARAF, ZCCHC3, PINK1, RNPEP, FUBP1, DNAJB4, FLT1, DISC1, MARCKS, ERBIN, VEGFA
